Gene set: developmental compartment
Species: Drosophila melanogaster
Database: FlyEnrichr library Anatomy GeneRIF Predicted zscore
Set type: genes predicted for the term from their co-expression with genes already linked to it

Genes (20):
ci, crb, dally, Dll, drl, ds, ed, en, goe, hth, Inx2, Inx3, kkv, knk, mirr, N, noc, rn, shg, wg
